Establishment or Maintenance of Apical/Basal Cell Polarity (GO:0035088)
Homo sapiens, Enrichr library GO Biological Process 2026

Set type: genes annotated to a Gene Ontology biological process
Resource: http://www.geneontology.org/

Genes (24):
- CLIC4 (CLIC family member 4)
- FOXJ1 (forkhead box J1)
- DLG1 (discs large MAGUK scaffold protein 1)
- CRB1 (crumbs cell polarity complex component 1)
- OOEP (oocyte expressed protein)
- MTCL1 (microtubule crosslinking factor 1)
- CRB3 (crumbs cell polarity complex component 3)
- PATJ (PATJ crumbs cell polarity complex component)
- PRKCI (protein kinase C iota)
- LRRC7 (leucine rich repeat containing 7)
- DLG4 (discs large MAGUK scaffold protein 4)
- PARD3B (par-3 family cell polarity regulator beta)
- FSCN1 (fascin actin-bundling protein 1)
- SCRIB (scribble planar cell polarity protein)
- DLG3 (discs large MAGUK scaffold protein 3)
- PARD6A (par-6 family cell polarity regulator alpha)
- LLGL1 (LLGL scribble cell polarity complex component 1)
- PARD3 (par-3 family cell polarity regulator)
- DLG2 (discs large MAGUK scaffold protein 2)
- MARK2 (microtubule affinity regulating kinase 2)
- CRB2 (crumbs cell polarity complex component 2)
- LLGL2 (LLGL scribble cell polarity complex component 2)
- PALS1 (protein associated with LIN7 1, MAGUK p55 family member)
- DLG5 (discs large MAGUK scaffold protein 5)
